Organism: Homo sapiens
Source: Harmonizome dataset GO Biological Process Annotations 2015
Set type: biological process

Genes (39):
AK7, BBS2, CAPN6, CCSER2, CDK5RAP2, CFAP46, CFAP74, CHP1, CLASP1, CLIP1, IFT88, JHY, KATNA1, KIF20A, MAP1B, MAP1S, MAP2, MARK4, MTCL1, NAV1, NEURL1, OFD1, PLA2G3, PLK1, PSRC1,
RP1, RSPH1, RSPH4A, RSPH9, SPAST, SPEF2, TPGS1, TPPP, TPPP3, TTLL1, TTLL3, TTLL5, TTLL6, UBE2B

Gene list: microtubule bundle formation
A process that results in a parallel arrangement of microtubules. (Gene Ontology, GO_0001578)
Link: http://amigo.geneontology.org/amigo/term/GO:0001578
